ITGB3
Homo sapiens, miEAA, miRTarBase mature

microRNAs (43):
- hsa-miR-3689b-3p
- hsa-miR-3689a-3p
- hsa-miR-3689c
- hsa-miR-192-5p
- hsa-miR-17-3p
- hsa-miR-30c-2-3p
- hsa-miR-6780a-5p
- hsa-miR-6799-5p
- hsa-miR-7977
- hsa-miR-3122
- hsa-miR-6779-5p
- hsa-miR-30b-3p
- hsa-miR-338-3p
- hsa-miR-6788-5p
- hsa-miR-34a-5p
- hsa-miR-486-3p
- hsa-miR-30c-1-3p
- hsa-miR-6883-5p
- hsa-miR-449a
- hsa-miR-30c-5p
- hsa-miR-6089
- hsa-miR-149-3p
- hsa-miR-383-3p
- hsa-miR-204-5p
- hsa-miR-1273h-5p
- hsa-miR-5693
- hsa-miR-6785-5p
- hsa-miR-3913-5p
- hsa-miR-450a-1-3p
- hsa-let-7c-5p
- hsa-miR-4728-5p
- hsa-miR-7106-5p
- hsa-miR-6513-5p
- hsa-let-7a-5p
- hsa-miR-124-3p
- hsa-miR-320a-3p
- hsa-miR-98-5p
- hsa-miR-887-5p
- hsa-miR-24-3p
- hsa-miR-34c-5p
- hsa-miR-30a-5p
- hsa-miR-4284
- hsa-miR-449b-5p
